BRAF
Homo sapiens, Enrichr library BioPlex 2017

Set type: proteins that physically interact with the named protein or belong to its complex
Resource: http://bioplex.hms.harvard.edu/

Genes (19):
MAP2K1, RAB3GAP1, FKBPL, HRAS, DELE1, YWHAG, ARMCX3, LIPF, RPTOR, YWHAH, YWHAE, YWHAQ, YWHAZ, KCNC4, RAF1, MAP2K2, KRAS, YWHAB, ARAF
